Gene set: 18339850-Table1
Species: Homo sapiens
Database: Harmonizome dataset GeneSigDB Published Gene Signatures
Study: PMID:18339850
Link: http://genesigdb.org/genesigdb/signaturedetail.jsp?signatureId=18339850-Table1
Set type: PubMedID
Association: gene-PubMedID associations by PubMedID of publication reporting gene signature
Measurement: association by data aggregation

Genes (42):
- SYTL3 (synaptotagmin like 3)
- ADGRG6 (adhesion G protein-coupled receptor G6)
- REV3L (REV3 like, DNA directed polymerase zeta catalytic subunit)
- TTK (TTK protein kinase)
- NR2E1 (nuclear receptor subfamily 2 group E member 1)
- TCF21 (transcription factor 21)
- CCN2 (cellular communication network factor 2)
- SASH1 (SAM and SH3 domain containing 1)
- PNLDC1 (PARN like ribonuclease domain containing exonuclease 1)
- CRYBG1 (crystallin beta-gamma domain containing 1)
- MTHFD1L (methylenetetrahydrofolate dehydrogenase (NADP+ dependent) 1 like)
- LATS1 (large tumor suppressor kinase 1)
- SYNE1 (spectrin repeat containing nuclear envelope protein 1)
- SLC60A2 (solute carrier family 60 member 2)
- IL20RA (interleukin 20 receptor subunit alpha)
- TBPL1 (TATA-box binding protein like 1)
- PLAGL1 (PLAG1 like zinc finger 1)
- MAP3K5 (mitogen-activated protein kinase kinase kinase 5)
- PEX3 (peroxisomal biogenesis factor 3)
- PHF10 (PHD finger protein 10)
- SOD2 (superoxide dismutase 2)
- ACAT2 (acetyl-CoA acetyltransferase 2)
- AKAP12 (A-kinase anchoring protein 12)
- CCNC (cyclin C)
- CDC40 (cell division cycle 40)
- DACT2 (dishevelled binding antagonist of beta catenin 2)
- RAB32 (RAB32, member RAS oncogene family)
- PERP (p53 apoptosis effector related to PMP22)
- PDCD2 (programmed cell death 2)
- PTPRK (protein tyrosine phosphatase receptor type K)
- SMAP1 (small ArfGAP 1)
- AIG1 (androgen induced 1)
- SYNJ2 (synaptojanin 2)
- FUCA2 (alpha-L-fucosidase 2)
- MAP3K7 (mitogen-activated protein kinase kinase kinase 7)
- RRAGD (Ras related GTP binding D)
- PEX7 (peroxisomal biogenesis factor 7)
- MYB (MYB proto-oncogene, transcription factor)
- MAP3K4 (mitogen-activated protein kinase kinase kinase 4)
- CNKSR3 (CNKSR family member 3)
- WTAP (WT1 associated protein)
- TNFAIP3 (TNF alpha induced protein 3)
